Phenotype: viable vegetative cell population (part 5 of 16)
Species: Schizosaccharomyces pombe
Database: PomBase single-locus phenotype annotations
Description: A cell population phenotype in which cells in the population are viable in the vegetative growth phase of the life cycle.
Identifier: FYPO:0002060
Synonyms: viable cell population during vegetative growth
Parent terms: is a viable cell population
Child terms with annotated genes: slow vegetative cell population growth (453); decreased vegetative cell population growth (2666); normal vegetative cell population growth (1243); normal vegetative cell population growth rate (105)
Further genes annotated only to more specific terms: 364

Genes whose perturbation gives this phenotype, continued:
- mug182: mug182delta (deletion, microscopy) PMID:20473289; mug182delta (deletion, microscopy) PMID:23697806
- pfl8: pfl8delta (deletion, microscopy) PMID:20473289; pfl8delta (deletion, microscopy) PMID:23697806
- SPOM_SPAC13C5.05C (N-acetylglucosamine-phosphate mutase): SPAC13C5.05cdelta (deletion, microscopy) PMID:20473289; SPAC13C5.05cdelta (deletion, microscopy) PMID:23697806
- gde1: gde1delta (deletion, microscopy) PMID:20473289; gde1delta (deletion, microscopy) PMID:23697806
- SPOM_SPCC24B10.03 (uncharacterized protein): SPCC24B10.03delta (deletion, microscopy) PMID:20473289; SPCC24B10.03delta (deletion, microscopy) PMID:23697806
- gtb1 (gamma-tubulin): gtb1-Q10A (amino_acid_mutation, Not assayed or wild type, cell growth assay) PMID:18418055; gtb1-K5A (amino_acid_mutation, Not assayed or wild type, cell growth assay) PMID:18418055
- SPOM_SPAC607.07C: SPAC607.07cdelta (deletion, microscopy) PMID:20473289; SPAC607.07cdelta (deletion, microscopy) PMID:23697806
- cdc28: cdc28-P8 (unknown, Not assayed or wild type, cell growth assay) PMID:8862522
- SPOM_SPBC1271.03C: SPBC1271.03cdelta (deletion, microscopy) PMID:20473289; SPBC1271.03cdelta (deletion, microscopy) PMID:23697806; SPBC1271.03cdelta (deletion, cell growth assay) PMID:12618370
- mpp6: mpp6delta (deletion, microscopy) PMID:20473289; mpp6delta (deletion, microscopy) PMID:23697806
- ime4: ime4delta (deletion, microscopy) PMID:20473289; ime4delta (deletion, microscopy) PMID:23697806
- rtt106: rtt106delta (deletion, microscopy) PMID:20473289; rtt106delta (deletion, microscopy) PMID:23697806
- tpr1: tpr1delta (deletion, microscopy) PMID:20473289; tpr1delta (deletion, microscopy) PMID:23697806
- nop12: nop12delta (deletion, microscopy) PMID:20473289; nop12delta (deletion, microscopy) PMID:23697806
- rpl2702: rpl2702delta (deletion, microscopy) PMID:20473289; rpl2702delta (deletion, microscopy) PMID:23697806
- SPOM_SPAC56E4.07: SPAC56E4.07delta (deletion, microscopy) PMID:20473289; SPAC56E4.07delta (deletion, microscopy) PMID:23697806
- ssd2 (succinate-semialdehyde dehydrogenase): ssd2delta (deletion, microscopy) PMID:20473289; ssd2delta (deletion, microscopy) PMID:23697806
- SPOM_SPBC1683.04: ghf3delta (deletion, microscopy) PMID:20473289; ghf3delta (deletion, microscopy) PMID:23697806
- tan1: tan1delta (deletion, microscopy) PMID:20473289; tan1delta (deletion, microscopy) PMID:23697806
- ade1 (phosphoribosylamine-glycine ligase/phosphoribosylformylglycinamidine cyclo-ligase): ade1delta (deletion, microscopy) PMID:23697806
- acp1: acp1delta (deletion, microscopy) PMID:20473289; acp1delta (deletion, microscopy) PMID:23697806; acp1delta (deletion, cell growth assay) PMID:16866873; 2 more
- pet3: pet3delta (deletion, microscopy) PMID:20473289; pet3delta (deletion, microscopy) PMID:23697806
- mug168: mug168delta (deletion, microscopy) PMID:20473289; mug168delta (deletion, microscopy) PMID:23697806
- cyp1: cyp1delta (deletion, microscopy) PMID:20473289; cyp1delta (deletion, microscopy) PMID:23697806
- erg28: erg28delta (deletion, microscopy) PMID:20473289; erg28delta (deletion, microscopy) PMID:23697806
- klp5 (kinesin-8 family plus-end directed microtubule motor Klp5): klp5delta (deletion, microscopy) PMID:20473289; klp5delta (deletion, microscopy) PMID:23697806; klp5delta (deletion, cell growth assay) PMID:27168121; 2 more
- cms1: cms1delta (deletion, microscopy) PMID:20473289; cms1delta (deletion, microscopy) PMID:23697806
- mrz1: mrz1delta (deletion, microscopy) PMID:20473289; mrz1delta (deletion, microscopy) PMID:23697806
- bgs2: bgs2delta (deletion, microscopy) PMID:20473289; bgs2delta (deletion, microscopy) PMID:23697806; bgs2delta (deletion, cell growth assay) PMID:10922478
- SPOM_SPBC800.12C: SPBC800.12cdelta (deletion, microscopy) PMID:20473289; SPBC800.12cdelta (deletion, microscopy) PMID:23697806
- sdo1: sdo1delta (deletion, microscopy) PMID:20473289; sdo1delta (deletion, microscopy) PMID:23697806
- cap1: cap1delta (deletion, microscopy) PMID:20473289; cap1delta (deletion, microscopy) PMID:23697806
- amt1 (plasma membrane ammonium transmembrane transporter Amt1): amt1delta (deletion, microscopy) PMID:20473289; amt1delta (deletion, microscopy) PMID:23697806
- rpp102: rpp102delta (deletion, microscopy) PMID:20473289; rpp102delta (deletion, microscopy) PMID:23697806
- sub1: sub1delta (deletion, microscopy) PMID:20473289; sub1delta (deletion, microscopy) PMID:23697806
- trm44: trm44delta (deletion, microscopy) PMID:20473289; trm44delta (deletion, microscopy) PMID:23697806
- mug126: mug126delta (deletion, microscopy) PMID:20473289; mug126delta (deletion, microscopy) PMID:23697806
- mug178: mug178delta (deletion, microscopy) PMID:20473289; mug178delta (deletion, microscopy) PMID:23697806; mug178delta (deletion, cell growth assay) PMID:34634819
- sec13: sec13delta (deletion, cell growth assay) PMID:20519959
- cyc2: cyc2delta (deletion, microscopy) PMID:20473289; cyc2delta (deletion, microscopy) PMID:23697806
- SPOM_SPBC12C2.01C: SPBC12C2.01cdelta (deletion, microscopy) PMID:20473289; SPBC12C2.01cdelta (deletion, microscopy) PMID:23697806
- SPOM_SPAC6G10.10C: SPAC6G10.10cdelta (deletion, microscopy) PMID:20473289; SPAC6G10.10cdelta (deletion, microscopy) PMID:23697806
- par1: par1delta (deletion, microscopy) PMID:20473289; par1delta (deletion, microscopy) PMID:23697806; par1delta (deletion, cell growth assay) PMID:11380623; 1 more
- cut7: cut7-24 (amino_acid_mutation, Not assayed or wild type, cell growth assay) PMID:30463883; cut7-22 (amino_acid_mutation, Not assayed or wild type, cell growth assay) PMID:30463883; cut7-21 (amino_acid_mutation, Not assayed or wild type, cell growth assay) PMID:30463883; 2 more
- dbl6: dbl6delta (deletion, microscopy) PMID:20473289; dbl6delta (deletion, microscopy) PMID:23697806
- yfh7: yfh7delta (deletion, microscopy) PMID:20473289; yfh7delta (deletion, microscopy) PMID:23697806
- dph2: dph2delta (deletion, microscopy) PMID:20473289; dph2delta (deletion, microscopy) PMID:23697806
- SPOM_SPBC428.12C: SPBC428.12cdelta (deletion, microscopy) PMID:20473289; SPBC428.12cdelta (deletion, microscopy) PMID:23697806; SPBC428.12cdelta (deletion, cell growth assay) PMID:12618370
- rga4: rga4delta (deletion, microscopy) PMID:20473289; rga4delta (deletion, microscopy) PMID:23697806; rga4delta (deletion, cell growth assay) PMID:27168121; 1 more
- SPOM_SPCC757.13: SPCC757.13delta (deletion, microscopy) PMID:20473289; SPCC757.13delta (deletion, microscopy) PMID:23697806
- mvp1: mvp1delta (deletion, microscopy) PMID:20473289; mvp1delta (deletion, microscopy) PMID:23697806
- dhm2: dhm2delta (deletion, microscopy) PMID:20473289; dhm2delta (deletion, microscopy) PMID:23697806
- meu27: meu27delta (deletion, microscopy) PMID:20473289; meu27delta (deletion, microscopy) PMID:23697806
- SPOM_SPAC144.01: SPAC144.01delta (deletion, microscopy) PMID:20473289; SPAC144.01delta (deletion, microscopy) PMID:23697806
- ubp8: ubp8delta (deletion, microscopy) PMID:20473289; ubp8delta (deletion, microscopy) PMID:23697806; ubp8delta (deletion, cell growth assay) PMID:21642955
- dlp1: dlp1delta (deletion, microscopy) PMID:20473289; dlp1delta (deletion, microscopy) PMID:23697806; dlp1delta (deletion, cell growth assay) PMID:24911838
- vht1: vht1delta (deletion, microscopy) PMID:20473289; vht1delta (deletion, microscopy) PMID:23697806
- SPOM_SPCC126.01C: SPCC126.01cdelta (deletion, microscopy) PMID:20473289; SPCC126.01cdelta (deletion, microscopy) PMID:23697806
- pib2: pib2delta (deletion, microscopy) PMID:20473289; pib2delta (deletion, microscopy) PMID:23697806
- SPOM_SPAC16C9.01C: SPAC16C9.01cdelta (deletion, microscopy) PMID:20473289; SPAC16C9.01cdelta (deletion, microscopy) PMID:23697806
- rho1: rho1delta (deletion, microscopy) PMID:23697806; rho1+ (wild_type, Overexpression, cell growth assay) PMID:8887550; rho1-F40Y (amino_acid_mutation, Overexpression, cell growth assay) PMID:9372443; 2 more
- vtc4: vtc4delta (deletion, microscopy) PMID:20473289; vtc4delta (deletion, microscopy) PMID:23697806
- SPOM_SPBC16E9.02C: SPBC16E9.02cdelta (deletion, microscopy) PMID:20473289; SPBC16E9.02cdelta (deletion, microscopy) PMID:23697806; SPBC16E9.02cdelta (deletion, cell growth assay) PMID:15797925
- pmp1: pmp1delta (deletion, microscopy) PMID:20473289; pmp1delta (deletion, microscopy) PMID:23697806; pmp1delta (deletion, cell growth assay) PMID:12618370; 1 more
- shu1: shu1delta (deletion, microscopy) PMID:20473289; shu1delta (deletion, microscopy) PMID:23697806
- act1: act1-R183A,D184A (amino_acid_mutation, Not assayed or wild type, microscopy) PMID:15537703; cps8-188 (amino_acid_mutation, Not assayed or wild type, cell growth assay) PMID:8292390
- nvj2: nvj2delta (deletion, microscopy) PMID:20473289; nvj2delta (deletion, microscopy) PMID:23697806
- cho2: cho2delta (deletion, microscopy) PMID:20473289; cho2delta (deletion, microscopy) PMID:23697806
- tel1: tel1delta (deletion, microscopy) PMID:20473289; tel1delta (deletion, microscopy) PMID:23697806
- SPOM_SPAC1B3.20: SPAC1B3.20delta (deletion, microscopy) PMID:20473289; SPAC1B3.20delta (deletion, microscopy) PMID:23697806
- SPOM_SPBC1A4.04: SPBC1A4.04delta (deletion, microscopy) PMID:20473289; SPBC1A4.04delta (deletion, microscopy) PMID:23697806
- agn2: agn2delta (deletion, microscopy) PMID:20473289; agn2delta (deletion, microscopy) PMID:23697806; agn2delta (deletion, cell growth assay) PMID:15194814
- SPOM_SPBC3F6.01C: hpp5delta (deletion, microscopy) PMID:20473289; hpp5delta (deletion, microscopy) PMID:23697806
- SPOM_SPAC1399.02: SPAC1399.02delta (deletion, microscopy) PMID:20473289; SPAC1399.02delta (deletion, microscopy) PMID:23697806
- fun14: fun14delta (deletion, microscopy) PMID:20473289; fun14delta (deletion, microscopy) PMID:23697806
- wdr21: wdr21delta (deletion, microscopy) PMID:20473289; wdr21delta (deletion, microscopy) PMID:23697806
- ofd2: ofd2delta (deletion, microscopy) PMID:20473289; ofd2delta (deletion, microscopy) PMID:23697806
- mad2: mad2delta (deletion, microscopy) PMID:20473289; mad2delta (deletion, microscopy) PMID:23697806
- SPOM_SPBC1604.04: SPBC1604.04delta (deletion, microscopy) PMID:20473289; SPBC1604.04delta (deletion, microscopy) PMID:23697806
- gtr2: gtr2-Q60L (amino_acid_mutation, Not assayed or wild type, cell growth assay) PMID:27227887
- SPOM_SPBC1347.09: SPBC1347.09delta (deletion, microscopy) PMID:20473289; SPBC1347.09delta (deletion, microscopy) PMID:23697806
- tlg1: tlg1delta (deletion, microscopy) PMID:20473289
- tim11: tim11delta (deletion, microscopy) PMID:20473289; tim11delta (deletion, microscopy) PMID:23697806; tim11delta (deletion, cell growth assay) PMID:12618370
- tps1: tps1delta (deletion, microscopy) PMID:20473289; tps1delta (deletion, microscopy) PMID:23697806
- hal4: hal4delta (deletion, microscopy) PMID:20473289; hal4delta (deletion, microscopy) PMID:23697806
- dis32: dis32delta (deletion, microscopy) PMID:20473289; dis32delta (deletion, microscopy) PMID:23697806
- pus7 (pseudouridine synthase): pus7delta (deletion, microscopy) PMID:20473289; pus7delta (deletion, microscopy) PMID:23697806
- bxi1: bxi1delta (deletion, microscopy) PMID:20473289; bxi1delta (deletion, microscopy) PMID:23697806
- jmj2: jmj2delta (deletion, microscopy) PMID:20473289; jmj2delta (deletion, microscopy) PMID:23697806; jmj2delta (deletion, cell growth assay) PMID:16615890
- cgi121: cgi121delta (deletion, microscopy) PMID:20473289; cgi121delta (deletion, microscopy) PMID:23697806
- SPOM_SPBPB2B2.15: SPBPB2B2.15delta (deletion, microscopy) PMID:20473289; SPBPB2B2.15delta (deletion, microscopy) PMID:23697806
- SPOM_SPBC13E7.07: SPBC13E7.07delta (deletion, microscopy) PMID:20473289; SPBC13E7.07delta (deletion, microscopy) PMID:23697806
- pud1: pud1delta (deletion, microscopy) PMID:20473289; pud1delta (deletion, microscopy) PMID:23697806
- SPOM_SPBC21D10.08C: SPBC21D10.08cdelta (deletion, microscopy) PMID:20473289; SPBC21D10.08cdelta (deletion, microscopy) PMID:23697806
- sap14: sap14delta (deletion, microscopy) PMID:20473289; sap14delta (deletion, microscopy) PMID:23697806
- SPOM_SPBC28F2.05C (xylose and arabinose reductase): SPBC28F2.05cdelta (deletion, microscopy) PMID:20473289; SPBC28F2.05cdelta (deletion, microscopy) PMID:23697806
- SPOM_SPAC25G10.01: SPAC25G10.01delta (deletion, microscopy) PMID:20473289; SPAC25G10.01delta (deletion, microscopy) PMID:23697806
- pdp1: pdp1delta (deletion, microscopy) PMID:20473289; pdp1delta (deletion, microscopy) PMID:23697806
- cys11 (cysteine synthase): cys11delta (deletion, microscopy) PMID:20473289; cys11delta (deletion, microscopy) PMID:23697806
- SPOM_SPBP8B7.31: SPBP8B7.31delta (deletion, microscopy) PMID:20473289; SPBP8B7.31delta (deletion, microscopy) PMID:23697806
- gdt1: gdt1delta (deletion, microscopy) PMID:20473289; gdt1delta (deletion, microscopy) PMID:23697806
- ham1: ham1delta (deletion, microscopy) PMID:20473289; ham1delta (deletion, microscopy) PMID:23697806
- dic1: dic1delta (deletion, microscopy) PMID:20473289; dic1delta (deletion, microscopy) PMID:23697806
- lin1: lin1delta (deletion, microscopy) PMID:20473289; lin1delta (deletion, microscopy) PMID:23697806
- hrd1: hrd1delta (deletion, microscopy) PMID:20473289; hrd1delta (deletion, microscopy) PMID:23697806
- pib1: pib1delta (deletion, microscopy) PMID:20473289; pib1delta (deletion, microscopy) PMID:23697806
- rps2802: rps2802delta (deletion, microscopy) PMID:20473289; rps2802delta (deletion, microscopy) PMID:23697806
- SPOM_SPAC1952.10C: SPAC1952.10cdelta (deletion, microscopy) PMID:20473289; SPAC1952.10cdelta (deletion, microscopy) PMID:23697806
- git5: git5delta (deletion, microscopy) PMID:20473289; git5delta (deletion, microscopy) PMID:23697806
- pvg3 (galactosylxylosylprotein 3-beta-galactosyltransferase Pvg1): pvg3delta (deletion, microscopy) PMID:20473289; pvg3delta (deletion, microscopy) PMID:23697806; pvg3delta (deletion, cell growth assay) PMID:16615890
- cwf14: cwf14delta (deletion, microscopy) PMID:20473289; cwf14delta (deletion, microscopy) PMID:23697806
- SPOM_SPBC713.09: SPBC713.09delta (deletion, microscopy) PMID:20473289; SPBC713.09delta (deletion, microscopy) PMID:23697806
- rpl3601: rpl3601delta (deletion, microscopy) PMID:20473289; rpl3601delta (deletion, microscopy) PMID:23697806
- rpl1002: rpl1002delta (deletion, microscopy) PMID:20473289; rpl1002delta (deletion, microscopy) PMID:23697806
- xpa1: xpa1delta (deletion, microscopy) PMID:20473289; xpa1delta (deletion, microscopy) PMID:23697806
- eaf7: eaf7delta (deletion, microscopy) PMID:20473289; eaf7delta (deletion, microscopy) PMID:23697806
- SPOM_SPCC285.05: SPCC285.05delta (deletion, microscopy) PMID:20473289; SPCC285.05delta (deletion, microscopy) PMID:23697806
- SPOM_SPAC22F8.05: SPAC22F8.05delta (deletion, microscopy) PMID:20473289; SPAC22F8.05delta (deletion, microscopy) PMID:23697806
- pof10: pof10delta (deletion, microscopy) PMID:20473289; pof10delta (deletion, microscopy) PMID:23697806; pof10delta (deletion, cell growth assay) PMID:11820777; 1 more
- SPOM_SPAC1687.08: SPAC1687.08delta (deletion, microscopy) PMID:20473289; SPAC1687.08delta (deletion, microscopy) PMID:23697806
- nop16: nop16delta (deletion, microscopy) PMID:20473289; nop16delta (deletion, microscopy) PMID:23697806
- ppt1: ppt1delta (deletion, microscopy) PMID:20473289; ppt1delta (deletion, microscopy) PMID:23697806; ppt1delta (deletion, cell growth assay) PMID:24911838
- sfp47: sfp47delta (deletion, microscopy) PMID:20473289; sfp47delta (deletion, microscopy) PMID:23697806
- mst2: mst2delta (deletion, microscopy) PMID:20473289; mst2delta (deletion, microscopy) PMID:23697806
- SPOM_SPBC18H10.09: SPBC18H10.09delta (deletion, microscopy) PMID:20473289; SPBC18H10.09delta (deletion, microscopy) PMID:23697806
- cif1: cif1delta (deletion, microscopy) PMID:20473289; cif1delta (deletion, microscopy) PMID:23697806
- mto1 (gamma tubulin complex linker Mto1): mto1delta (deletion, microscopy) PMID:20473289; mto1delta (deletion, microscopy) PMID:23697806
- pho1 (extracellular acid phosphatase Pho1): pho1delta (deletion, microscopy) PMID:20473289; pho1delta (deletion, microscopy) PMID:23697806
- fkh2: fkh2delta (deletion, microscopy) PMID:20473289; fkh2delta (deletion, microscopy) PMID:23697806
- clr3: clr3delta (deletion, microscopy) PMID:20473289; clr3delta (deletion, microscopy) PMID:23697806
- sac32 (nuclear export factor): sac32delta (deletion, microscopy) PMID:20473289; sac32delta (deletion, microscopy) PMID:23697806
- csn71: csn71delta (deletion, microscopy) PMID:20473289; csn71delta (deletion, microscopy) PMID:23697806
- csr103: csr103delta (deletion, microscopy) PMID:20473289; csr103delta (deletion, microscopy) PMID:23697806
- iml1: iml1delta (deletion, microscopy) PMID:20473289; iml1delta (deletion, microscopy) PMID:23697806
- gih35: gih35delta (deletion, microscopy) PMID:20473289; gih35delta (deletion, microscopy) PMID:23697806
- SPOM_SPAC6F6.13C: SPAC6F6.13cdelta (deletion, microscopy) PMID:20473289; SPAC6F6.13cdelta (deletion, microscopy) PMID:23697806
- arg4: arg4delta (deletion, microscopy) PMID:20473289; arg4delta (deletion, microscopy) PMID:23697806
- cyb502: cyb502delta (deletion, microscopy) PMID:20473289; cyb502delta (deletion, microscopy) PMID:23697806
- osr1: osr1delta (deletion, microscopy) PMID:20473289; osr1delta (deletion, microscopy) PMID:23697806
- SPOM_SPAC30D11.14C: SPAC30D11.14cdelta (deletion, microscopy) PMID:20473289; SPAC30D11.14cdelta (deletion, microscopy) PMID:23697806
- csx1 (RNA-binding protein Csx1): csx1delta (deletion, microscopy) PMID:20473289; csx1delta (deletion, microscopy) PMID:23697806
- dli1: dli1delta (deletion, microscopy) PMID:20473289; dli1delta (deletion, microscopy) PMID:23697806; dli1delta (deletion, cell growth assay) PMID:16615890
- phb2: phb2delta (deletion, microscopy) PMID:20473289; phb2delta (deletion, microscopy) PMID:23697806
- mak1: mak1delta (deletion, microscopy) PMID:20473289; mak1delta (deletion, microscopy) PMID:23697806
- sod1: sod1delta (deletion, microscopy) PMID:20473289; sod1delta (deletion, microscopy) PMID:23697806; sod1delta (deletion, cell growth assay) PMID:12073089; 1 more
- bdf2: bdf2delta (deletion, microscopy) PMID:20473289; bdf2delta (deletion, microscopy) PMID:23697806
- nmt1: nmt1delta (deletion, microscopy) PMID:20473289; nmt1delta (deletion, microscopy) PMID:23697806
- SPOM_SPAC11E3.10: SPAC11E3.10delta (deletion, microscopy) PMID:20473289; SPAC11E3.10delta (deletion, microscopy) PMID:23697806
- bcp1: bcp1delta (deletion, microscopy) PMID:20473289; bcp1delta (deletion, microscopy) PMID:23697806
- ura2: ura2delta (deletion, microscopy) PMID:20473289; ura2delta (deletion, microscopy) PMID:23697806
- SPOM_SPBC18E5.08: SPBC18E5.08delta (deletion, microscopy) PMID:20473289; SPBC18E5.08delta (deletion, microscopy) PMID:23697806
- pmo25 (mo25 family protein Pmo25): pmo25-35 (amino_acid_mutation, Not assayed or wild type, cell growth assay) PMID:23649273
- rpl2801: rpl2801delta (deletion, microscopy) PMID:20473289; rpl2801delta (deletion, microscopy) PMID:23697806
- ptn1: ptn1delta (deletion, microscopy) PMID:20473289; ptn1delta (deletion, microscopy) PMID:23697806
- puf6: puf6delta (deletion, microscopy) PMID:20473289; puf6delta (deletion, microscopy) PMID:23697806
- rps1502: rps1502delta (deletion, microscopy) PMID:20473289; rps1502delta (deletion, microscopy) PMID:23697806
- ptp4: ptp4delta (deletion, microscopy) PMID:20473289; ptp4delta (deletion, microscopy) PMID:23697806
- saf5: saf5delta (deletion, microscopy) PMID:20473289; saf5delta (deletion, microscopy) PMID:23697806
- SPOM_SPAPB1E7.08C: SPAPB1E7.08cdelta (deletion, microscopy) PMID:20473289; SPAPB1E7.08cdelta (deletion, microscopy) PMID:23697806
- cdc3: cdc3-124 (amino_acid_mutation, Not assayed or wild type, cell growth assay) PMID:18378776; cdc3-124 (amino_acid_mutation, Not assayed or wild type, cell growth assay) PMID:16866873; cdc3-124 (amino_acid_mutation, Not assayed or wild type, cell growth assay) PMID:10588653; 4 more
- SPOM_SPCC584.16C: SPCC584.16cdelta (deletion, microscopy) PMID:20473289; SPCC584.16cdelta (deletion, microscopy) PMID:23697806
- spt2: spt2delta (deletion, microscopy) PMID:20473289; spt2delta (deletion, microscopy) PMID:23697806
- vps66: vps66delta (deletion, microscopy) PMID:20473289; vps66delta (deletion, microscopy) PMID:23697806
- ddb1: ddb1delta (deletion, microscopy) PMID:20473289; ddb1delta (deletion, microscopy) PMID:23697806
- rad26: rad26delta (deletion, microscopy) PMID:20473289; rad26delta (deletion, microscopy) PMID:23697806; rad26delta (deletion, cell growth assay) PMID:12724426
- eng1: eng1delta (deletion, microscopy) PMID:20473289; eng1delta (deletion, microscopy) PMID:23697806
- elp6: elp6delta (deletion, microscopy) PMID:20473289; elp6delta (deletion, microscopy) PMID:23697806
- gda1: gda1delta (deletion, microscopy) PMID:20473289; gda1delta (deletion, microscopy) PMID:23697806
- msn5: msn5delta (deletion, microscopy) PMID:20473289; msn5delta (deletion, microscopy) PMID:23697806
- any1: any1delta (deletion, microscopy) PMID:20473289; any1delta (deletion, microscopy) PMID:23697806
- alx1: alx1delta (deletion, microscopy) PMID:20473289; alx1delta (deletion, microscopy) PMID:23697806
- SPOM_SPCC320.03: rgt1delta (deletion, microscopy) PMID:20473289; rgt1delta (deletion, microscopy) PMID:23697806
- SPOM_SPBC83.16C: SPBC83.16cdelta (deletion, microscopy) PMID:20473289; SPBC83.16cdelta (deletion, microscopy) PMID:23697806
- rgf1: rgf1delta (deletion, microscopy) PMID:20473289; rgf1delta (deletion, microscopy) PMID:23697806; rgf1delta (deletion, cell growth assay) PMID:16291723
- cbs2: cbs2delta (deletion, microscopy) PMID:20473289; cbs2delta (deletion, microscopy) PMID:23697806
- nud3: nud3delta (deletion, microscopy) PMID:20473289; nud3delta (deletion, microscopy) PMID:23697806; nud3delta (deletion, cell growth assay) PMID:12618370
- pun1: pun1delta (deletion, microscopy) PMID:20473289; pun1delta (deletion, microscopy) PMID:23697806
- sec2302 (COPII cargo receptor subunit Sec23b): sec2302delta (deletion, microscopy) PMID:20473289; sec2302delta (deletion, microscopy) PMID:23697806
- SPOM_SPCC70.10: SPCC70.10delta (deletion, microscopy) PMID:20473289; SPCC70.10delta (deletion, microscopy) PMID:23697806
- ppr1: ppr1delta (deletion, microscopy) PMID:20473289; ppr1delta (deletion, microscopy) PMID:23697806
- rid1: rid1delta (deletion, microscopy) PMID:20473289; rid1delta (deletion, microscopy) PMID:23697806
- mss51: mss51delta (deletion, microscopy) PMID:20473289; mss51delta (deletion, microscopy) PMID:23697806
- SPOM_SPCC794.04C: SPCC794.04cdelta (deletion, microscopy) PMID:20473289; SPCC794.04cdelta (deletion, microscopy) PMID:23697806
- SPOM_SPAC10F6.17C: ptc5delta (deletion, microscopy) PMID:20473289; ptc5delta (deletion, microscopy) PMID:23697806
- ntr2: ntr2delta (deletion, microscopy) PMID:23697806
- met8: met8delta (deletion, microscopy) PMID:20473289; met8delta (deletion, microscopy) PMID:23697806
- pop2: pop2delta (deletion, microscopy) PMID:20473289; pop2delta (deletion, microscopy) PMID:23697806; pop2delta (deletion, cell growth assay) PMID:9990507; 1 more
- rdp1: rdp1delta (deletion, microscopy) PMID:20473289; rdp1delta (deletion, microscopy) PMID:23697806
- seh1: seh1delta (deletion, microscopy) PMID:20473289; seh1delta (deletion, microscopy) PMID:23697806; seh1delta (deletion, cell growth assay) PMID:15116432; 1 more
- rho3: rho3delta (deletion, microscopy) PMID:20473289; rho3delta (deletion, microscopy) PMID:23697806
- swi10: swi10::ura4+ (disruption, Null, cell growth assay) PMID:1475195; swi10delta (deletion, microscopy) PMID:20473289; swi10delta (deletion, microscopy) PMID:23697806
- gcs2: gcs2delta (deletion, microscopy) PMID:20473289; gcs2delta (deletion, microscopy) PMID:23697806
- rst2: rst2delta (deletion, microscopy) PMID:20473289; rst2delta (deletion, microscopy) PMID:23697806; rst2delta (deletion, cell growth assay) PMID:27168121
- SPOM_SPBC1348.10C: SPBC1348.10cdelta (deletion, microscopy) PMID:20473289; SPBC1348.10cdelta (deletion, microscopy) PMID:23697806
- iwr1: iwr1delta (deletion, microscopy) PMID:20473289; iwr1delta (deletion, microscopy) PMID:23697806
- mgs1: mgs1delta (deletion, microscopy) PMID:20473289; mgs1delta (deletion, microscopy) PMID:23697806
- aim19: aim19delta (deletion, microscopy) PMID:23697806
- pex11: pex11delta (deletion, microscopy) PMID:20473289; pex11delta (deletion, microscopy) PMID:23697806
- vps35: vps35delta (deletion, microscopy) PMID:20473289; vps35delta (deletion, microscopy) PMID:23697806
- bdf1: bdf1delta (deletion, microscopy) PMID:20473289; bdf1delta (deletion, microscopy) PMID:23697806
- prf1: prf1delta (deletion, microscopy) PMID:20473289; prf1delta (deletion, microscopy) PMID:23697806
- SPOM_SPAC16E8.17C (succinate-CoA ligase alpha subunit): sca1delta (deletion, microscopy) PMID:20473289; sca1delta (deletion, microscopy) PMID:23697806
- epr1: epr1delta (deletion, microscopy) PMID:20473289; epr1delta (deletion, microscopy) PMID:23697806
- pof4: pof4delta (deletion, microscopy) PMID:20473289; pof4delta (deletion, microscopy) PMID:23697806
- mcs6: mcs6-13 (amino_acid_mutation, Not assayed or wild type, cell growth assay) PMID:9857180
- efr3: efr3delta (deletion, microscopy) PMID:20473289; efr3delta (deletion, microscopy) PMID:23697806
- bud20: bud20delta (deletion, microscopy) PMID:20473289; bud20delta (deletion, microscopy) PMID:23697806
- fmd2: fmd2delta (deletion, microscopy) PMID:20473289; fmd2delta (deletion, microscopy) PMID:23697806
- SPOM_SPBC36.01C: SPBC36.01cdelta (deletion, microscopy) PMID:20473289; SPBC36.01cdelta (deletion, microscopy) PMID:23697806
- lcl3 (mitochondrial nuclease Lcl3, implicated in DNA repair): lcl3delta (deletion, microscopy) PMID:20473289; lcl3delta (deletion, microscopy) PMID:23697806
- ppr8: ppr8delta (deletion, microscopy) PMID:20473289; ppr8delta (deletion, microscopy) PMID:23697806
- mek1 (meiosis-specific serine/threonine protein kinase): mek1delta (deletion, microscopy) PMID:20473289; mek1delta (deletion, microscopy) PMID:23697806; mek1delta (deletion, cell growth assay) PMID:16615890
- shg1: shg1delta (deletion, microscopy) PMID:20473289; shg1delta (deletion, microscopy) PMID:23697806
- cut2: cut2+ (wild_type, Overexpression, cell growth assay) PMID:9312055; cut2-EA2 (amino_acid_mutation, Not assayed or wild type, cell growth assay) PMID:15329725; cut2-447 (amino_acid_mutation, Not assayed or wild type, cell growth assay) PMID:22645648
- ypt3: ypt3-ki8 (amino_acid_mutation, Not assayed or wild type, cell growth assay) PMID:27630265
- ght2: ght2delta (deletion, microscopy) PMID:20473289; ght2delta (deletion, microscopy) PMID:23697806
- sfk1: sfk1delta (deletion, microscopy) PMID:20473289; sfk1delta (deletion, microscopy) PMID:23697806
- sec6102: ssh1delta (deletion, microscopy) PMID:20473289; ssh1delta (deletion, microscopy) PMID:23697806
- wsp1: wsp1delta (deletion, microscopy) PMID:20473289; wsp1delta (deletion, microscopy) PMID:23697806; wsp1delta (deletion, cell growth assay) PMID:27168121
- dni1: dni1delta (deletion, microscopy) PMID:20473289; dni1delta (deletion, microscopy) PMID:23697806; dni1delta (deletion, cell growth assay) PMID:16615890
- ppk3: ppk3delta (deletion, microscopy) PMID:20473289; ppk3delta (deletion, microscopy) PMID:23697806
- SPOM_SPCC74.04: SPCC74.04delta (deletion, microscopy) PMID:20473289; SPCC74.04delta (deletion, microscopy) PMID:23697806
- mug131: mug131delta (deletion, microscopy) PMID:20473289; mug131delta (deletion, microscopy) PMID:23697806
- lam3: lam3delta (deletion, cell growth assay) PMID:27168121
- acs1: acs1delta (deletion, microscopy) PMID:20473289; acs1delta (deletion, cell growth assay) PMID:20519959; acs1delta (deletion, microscopy) PMID:23697806
- ade9: ade9delta (deletion, microscopy) PMID:20473289; ade9delta (deletion, microscopy) PMID:23697806
- sro7: sro7delta (deletion, microscopy) PMID:20473289; sro7delta (deletion, microscopy) PMID:23697806
- rex2 (RNA exonuclease): rex2delta (deletion, microscopy) PMID:20473289; rex2delta (deletion, microscopy) PMID:23697806
- rds1: rds1delta (deletion, microscopy) PMID:20473289; rds1delta (deletion, microscopy) PMID:23697806
- bqt2: bqt2delta (deletion, microscopy) PMID:20473289; bqt2delta (deletion, microscopy) PMID:23697806
- meu14: meu14delta (deletion, microscopy) PMID:20473289; meu14delta (deletion, microscopy) PMID:23697806; meu14delta (deletion, cell growth assay) PMID:12759375
- SPOM_SPBC4.02C (rRNA methyltransferase): SPBC4.02cdelta (deletion, microscopy) PMID:20473289; SPBC4.02cdelta (deletion, microscopy) PMID:23697806
- SPOM_SPBC19C7.11: SPBC19C7.11delta (deletion, microscopy) PMID:20473289; SPBC19C7.11delta (deletion, microscopy) PMID:23697806; SPBC19C7.11delta (deletion, cell growth assay) PMID:27168121
- ynd1: ynd1delta (deletion, microscopy) PMID:20473289; ynd1delta (deletion, microscopy) PMID:23697806
- dap1: dap1delta (deletion, microscopy) PMID:20473289; dap1delta (deletion, microscopy) PMID:23697806; dap1delta (deletion, cell growth assay) PMID:17276356
- SPOM_SPCC553.12C: SPCC553.12cdelta (deletion, microscopy) PMID:20473289; SPCC553.12cdelta (deletion, microscopy) PMID:23697806
- med1: med1delta (deletion, microscopy) PMID:20473289; med1delta (deletion, microscopy) PMID:23697806
- spf31: spf31delta (deletion, microscopy) PMID:20473289; spf31delta (deletion, microscopy) PMID:23697806
